cobalt ion transport
Homo sapiens, miEAA, miRPathDB GO Biological process mature

microRNAs (2):
- hsa-miR-582-5p
- hsa-miR-101-3p
